microRNA set: SLTM
Species: Homo sapiens
Database: miEAA, miRTarBase mature

microRNAs (1):
hsa-miR-186-5p
